Organism: Sus scrofa
Source: Gene Ontology annotations
Aspect: biological process
Evidence codes: IEA electronic annotation; ISS sequence or structural similarity

Genes annotated directly (1):
- KIT (KIT proto-oncogene, receptor tyrosine kinase): involved in, ISS

Genes annotated directly: involved in, IEA (6):
KDSR CD63 SNAI2 TYR CITED1 LYST

Further genes annotated to more specific terms (39):
- A0A286ZZS9
- ABCB6 (ATP binding cassette subfamily B member 6)
- ADAMTS20 (ADAM metallopeptidase with thrombospondin type 1 motif 20)
- ANKRD27 (ankyrin repeat domain 27)
- AP1G1 (adaptor related protein complex 1 subunit gamma 1)
- AP3B1 (adaptor related protein complex 3 subunit beta 1)
- AP3D1 (adaptor related protein complex 3 subunit delta 1)
- APOE (apolipoprotein E)
- ATP6AP2 (ATPase H+ transporting accessory protein 2)
- BLOC1S3 (biogenesis of lysosomal organelles complex 1 subunit 3)
- BLOC1S4 (biogenesis of lysosomal organelles complex 1 subunit 4)
- BLOC1S5 (biogenesis of lysosomal organelles complex 1 subunit 5)
- DCT (dopachrome tautomerase)
- EDNRA (endothelin receptor type A)
- EDNRB (endothelin receptor type B)
- ENPP1 (ectonucleotide pyrophosphatase/phosphodiesterase 1)
- F1SG22
- HPS1 (HPS1 biogenesis of lysosomal organelles complex 3 subunit 1)
- LOC100518801 (pro-opiomelanocortin pseudogene)
- LOC100626378
- LOC110255184 (pro-opiomelanocortin pseudogene)
- LRMDA (leucine rich melanocyte differentiation associated)
- MEF2C (myocyte enhancer factor 2C)
- MFSD12 (major facilitator superfamily domain containing 12)
- MITF (melanocyte inducing transcription factor)
- MREG (melanoregulin)
- OCA2 (OCA2 melanosomal transmembrane protein)
- OR51E2
- PIKFYVE (phosphoinositide kinase, FYVE-type zinc finger containing)
- PMEL (premelanosome protein)
- POMC (proopiomelanocortin)
- RAB11A (RAB11A, member RAS oncogene family)
- RAB17 (RAB17, member RAS oncogene family)
- RAB27A (RAB27A, member RAS oncogene family)
- RAB32 (RAB32, member RAS oncogene family)
- RAB38 (RAB38, member RAS oncogene family)
- SLC45A2 (solute carrier family 45 member 2)
- SOX10 (SRY-box transcription factor 10)
- TYRP1 (tyrosinase related protein 1)

GO term: pigmentation
The accumulation of pigment in an organism, tissue or cell, either by increased deposition or by increased number of cells.
Identifier: GO:0043473
Parent terms: is a biological_process
Child terms with annotated genes: cellular pigmentation (26); pigment metabolic process involved in pigmentation (1); pigment accumulation (8); developmental pigmentation (24)
